# chemical colitis

Organism: Rattus norvegicus
Source: Rat Genome Database disease ontology annotations
Evidence codes: ISO sequence orthology

A colitis caused_by introduction of various chemicals.

Genes annotated directly (5):
- Casp3 (caspase 3): treatment, ISO PMID:28740344
- Serpina1 (serpin family A member 1): treatment, ISO PMID:23835442
- Ace2 (angiotensin converting enzyme 2): severity, ISO PMID:19517214; ISO PMID:22837003
- Casp7 (caspase 7): treatment, ISO PMID:28740344
- Ace (angiotensin I converting enzyme): ISO PMID:26401072

Identifier: DOID:0060186
Parent terms: is a colitis
